Set: MP_INCREASED_RESPIRATORY_MUCOSA_GOBLET_CELL_NUMBER
Species: Mus musculus
Database: MSigDB 2026.2.Mm, Mammalian Phenotype Ontology
Description: greater number of the cells of the respiratory epithelial lining that produce and secrete mucins
Exact source: MP:0010861

Members (6):
- Hoxa5 (homeobox A5)
- Cftr (CF transmembrane conductance regulator)
- Gmnc (geminin coiled-coil domain containing)
- Lpo (lactoperoxidase)
- Relb (Relb proto-oncogene, NFKB subunit)
- Il4ra (interleukin 4 receptor, alpha)
